# NAD+ ADP-ribosyltransferase activity (GO:0003950)

Organism: Rattus norvegicus
Source: miEAA, GO Annotations indirect mature

microRNAs (2):
rno-miR-7a-5p, rno-miR-7b
